Gene list: cnga3
Species: Homo sapiens
Database: Harmonizome dataset GeneRIF Biological Term Annotations
Description: cyclic nucleotide gated channel alpha 3. This gene encodes a member of the cyclic nucleotide-gated cation channel protein family which is required for normal vision and olfactory signal transduction. Mutations in this gene are associated with achromatopsia (rod monochromacy) and color blindness. Two alternatively spliced transcripts encoding different isoforms have been described. [provided by RefSeq, Jul 2008] (NCBI Entrez Gene Database, 1261)
Set type: biological term
Association: gene-biological term associations from literature-supported statements describing functions of genes
Measurement: association by literature curation

Genes (7):
- ALMS1 (ALMS1 centrosome and basal body associated protein)
- CNGA3 (cyclic nucleotide gated channel subunit alpha 3)
- CNGB3 (cyclic nucleotide gated channel subunit beta 3)
- GNAT2 (G protein subunit alpha transducin 2)
- IQCB1 (IQ motif containing B1)
- MYO7A (myosin VIIA)
- PDE6C (phosphodiesterase 6C)
